Cell type: Mesenchymal cells, Gut
Species: Homo sapiens
Database: singleCellBase
Papers: Single-Cell Sequencing of Developing Human Gut Reveals Transcriptional Links to Childhood Crohn Disease
Tissue: Gut

Markers, PMID 33290721 (1):
PLA2G2A
